# Viral_Santegoets07_103genes

Organism: Homo sapiens
Source: GeneSigDB
Tissue: Viral
Study organism: Human
Platform: affy_U133Plus2
Source paper: PMID 17471573, Table21

TABLE II ? GENES INVOLVED IN DIFFERENT BIOLOGICAL PROCESSES

Genes (88):
- A2M (alpha-2-macroglobulin)
- ADGRA2 (adhesion G protein-coupled receptor A2)
- ADGRL3 (adhesion G protein-coupled receptor L3)
- APOE (apolipoprotein E)
- AR (androgen receptor)
- AXL (AXL receptor tyrosine kinase)
- BCL2L10 (BCL2 like 10)
- BCL2L11 (BCL2 like 11)
- BLM (BLM RecQ like helicase)
- BRCA2 (BRCA2 DNA repair associated)
- CAPN3 (calpain 3)
- CASP8AP2 (caspase 8 associated protein 2)
- CAV1 (caveolin 1)
- CD34 (CD34 molecule)
- CD99 (CD99 molecule (Xg blood group))
- CDC6 (cell division cycle 6)
- CDC7 (cell division cycle 7)
- CHEK1 (checkpoint kinase 1)
- CKS1B (CDC28 protein kinase regulatory subunit 1B)
- CKS2 (CDC28 protein kinase regulatory subunit 2)
- COL6A2 (collagen type VI alpha 2 chain)
- CORT (cortistatin)
- CXADR (CXADR cell adhesion molecule)
- DCHS1 (dachsous cadherin-related 1)
- DCLRE1B (DNA cross-link repair 1B)
- DDR2 (discoidin domain receptor tyrosine kinase 2)
- DKK3 (dickkopf Wnt signaling pathway inhibitor 3)
- DST (dystonin)
- EDN3 (endothelin 3)
- EDNRA (endothelin receptor type A)
- EDNRB (endothelin receptor type B)
- EFNB2 (ephrin B2)
- EPDR1 (ependymin related 1)
- ESR1 (estrogen receptor 1)
- EXO1 (exonuclease 1)
- FANCL (FA complementation group L)
- FEZ1 (fasciculation and elongation protein zeta 1)
- FGFR1 (fibroblast growth factor receptor 1)
- FN1 (fibronectin 1)
- FZD4 (frizzled class receptor 4)
- FZD6 (frizzled class receptor 6)
- FZD7 (frizzled class receptor 7)
- GAS6 (growth arrest specific 6)
- GHR (growth hormone receptor)
- GPR143 (G protein-coupled receptor 143)
- IGF1 (insulin like growth factor 1)
- IL1R2 (interleukin 1 receptor type 2)
- ITGA7 (integrin subunit alpha 7)
- ITGA8 (integrin subunit alpha 8)
- ITGA9 (integrin subunit alpha 9)
- ITGB3BP (integrin subunit beta 3 binding protein)
- KIT (KIT proto-oncogene, receptor tyrosine kinase)
- LAMB1 (laminin subunit beta 1)
- MBD4 (methyl-CpG binding domain 4, DNA glycosylase)
- MCM2 (minichromosome maintenance complex component 2)
- MCM3 (minichromosome maintenance complex component 3)
- MCM4 (minichromosome maintenance complex component 4)
- MCM5 (minichromosome maintenance complex component 5)
- MCM6 (minichromosome maintenance complex component 6)
- MCM7 (minichromosome maintenance complex component 7)
- MCM8 (minichromosome maintenance 8 homologous recombination repair factor)
- MRGPRF (MAS related GPR family member F)
- NETO2 (neuropilin and tolloid like 2)
- NR2F2 (nuclear receptor subfamily 2 group F member 2)
- NR3C2 (nuclear receptor subfamily 3 group C member 2)
- NUDT1 (nudix hydrolase 1)
- PAQR4 (progestin and adipoQ receptor family member 4)
- PARVA (parvin alpha)
- PDGFRL (platelet derived growth factor receptor like)
- PGM5 (phosphoglucomutase 5)
- PGRMC2 (progesterone receptor membrane component 2)
- PPARG (peroxisome proliferator activated receptor gamma)
- PRKDC (protein kinase, DNA-activated, catalytic subunit)
- PTN (pleiotrophin)
- PTPRM (protein tyrosine phosphatase receptor type M)
- RAD21 (RAD21 cohesin complex component)
- RAD54B (RAD54 homolog B)
- RAD54L (RAD54 like)
- SCARB1 (scavenger receptor class B member 1)
- SGCE (sarcoglycan epsilon)
- SLIT2 (slit guidance ligand 2)
- SSPN (sarcospan)
- SSX2IP (SSX family member 2 interacting protein)
- TGFBR3 (transforming growth factor beta receptor 3)
- TIMP2 (TIMP metallopeptidase inhibitor 2)
- TIMP3 (TIMP metallopeptidase inhibitor 3)
- TMPRSS4 (transmembrane serine protease 4)
- TROAP (trophinin associated protein)
